Organism: Rattus norvegicus
Source: Rat Genome Database disease ontology annotations
Evidence codes: IDA direct assay; IEP expression pattern; IMP mutant phenotype; ISO sequence orthology

Genes annotated directly (86):
- Brip1 (BRCA1 interacting DNA helicase 1): IEP PMID:24748974
- Fabp1 (fatty acid binding protein 1): ISO from CTD PMID:35172013
- Galt (galactose-1-phosphate uridylyltransferase): ISO from ClinVar PMID:10070616
- Casp8 (caspase 8): treatment, ISO PMID:12810955
- Casp3 (caspase 3): treatment, IEP PMID:26238033
- Fbp2 (fructose-bisphosphatase 2): ISO from CTD PMID:35172013
- Polg (DNA polymerase gamma, catalytic subunit): ISO from ClinVar PMID:11431686
- Krt18 (keratin 18): ISO PMID:17847110; ISO from CTD PMID:20538000
- Nos2 (nitric oxide synthase 2): IEP PMID:22001939
- Atp7b (ATPase copper transporting beta): ISO from CTD PMID:25134866
- Mgst2 (microsomal glutathione S-transferase 2): IEP PMID:18461660
- Krt8 (keratin 8): ISO from CTD PMID:20538000
- Il6 (interleukin 6): treatment, IDA PMID:27085796
- Cast (calpastatin): ISO from CTD PMID:16871587
- Rida (reactive intermediate imine deaminase A): ISO from CTD PMID:35172013
- Csf3 (colony stimulating factor 3): ISO from CTD PMID:21550386 | treatment, ISO PMID:18756972; ISO PMID:21550386
- Idh1 (isocitrate dehydrogenase (NADP(+)) 1): ISO from CTD PMID:35172013
- Panx1 (Pannexin 1): ISO from CTD PMID:29246445
- Cdan1 (codanin 1): ISO from ClinVar PMID:25741868
- Ptafr (platelet-activating factor receptor): IEP PMID:11414308
- Met (MET proto-oncogene, receptor tyrosine kinase): IEP PMID:17009398
- mt-Atp8 (ATP synthase 8, mitochondrial): disease progression, ISO PMID:21167184
- Ass1 (argininosuccinate synthase 1): ISO from CTD PMID:35172013
- Thbd (thrombomodulin): IEP PMID:11882417
- Casp12 (caspase 12): treatment, IEP PMID:26238033
- Anp32a (acidic nuclear phosphoprotein 32 family member A): ISO from CTD PMID:35172013
- Ccl3 (C-C motif chemokine ligand 3): ISO PMID:12579535
- Gpt (glutamic--pyruvic transaminase): ISO PMID:28513770
- Faslg (Fas ligand): ISO PMID:10950056; ISO PMID:16279913; ISO PMID:18946736; 1 more
- Sco1 (synthesis of cytochrome C oxidase 1): ISO from CTD PMID:20864674
- Casp9 (caspase 9): treatment, IEP PMID:26238033
- Hgf (hepatocyte growth factor): ISO from CTD PMID:12479984
- Inhba (inhibin subunit beta A): ISO from CTD PMID:12560755
- Mir223 (microRNA 223): ISO PMID:28646120 | disease progression, ISO PMID:25562161
- Tlr4 (toll-like receptor 4): IEP PMID:18070011 | treatment, IMP PMID:20546456
- Ccl20 (C-C motif chemokine ligand 20): ISO PMID:19247846
- F7 (coagulation factor VII): ISO from CTD PMID:35172013
- Kcnj10 (potassium inwardly-rectifying channel, subfamily J, member 10): IEP PMID:21538466
- Hspa8 (heat shock protein family A (Hsp70) member 8): IEP PMID:15270078
- Pomc (proopiomelanocortin): ISO from CTD PMID:15313186
- Cxcl10 (C-X-C motif chemokine ligand 10): treatment, ISO PMID:23227188
- Ccl2 (C-C motif chemokine ligand 2): ISO PMID:12579535; ISO PMID:8283136
- Ptgs2 (prostaglandin-endoperoxide synthase 2): IMP PMID:18336855 | severity, ISO PMID:19017995
- Mir122 (microRNA 122): ISO PMID:24895202
- Fst (follistatin): ISO from CTD PMID:12560755
- Tnf (tumor necrosis factor): IEP PMID:18070011; ISO from CTD PMID:19505222 | severity, ISO PMID:10979906 | treatment, IEP PMID:12960499; ISO PMID:18946736
- Serpinc1 (serpin family C member 1): ISO from CTD PMID:4089794 | treatment, ISO PMID:22563168
- Angpt2 (angiopoietin 2): ISO from CTD PMID:41092397
- Ins1 (insulin 1): IEP PMID:17097861
- Cd74 (CD74 molecule): ISO from CTD PMID:16799971
- Gpnmb (glycoprotein nmb): ISO from CTD PMID:15763343
- Ins2 (insulin 2): ISO from CTD PMID:12639207
- Ccl5 (C-C motif chemokine ligand 5): ISO PMID:12579535
- Gfer (growth factor, augmenter of liver regeneration): ISO from CTD PMID:15968720 | treatment, ISO PMID:23337881
- Gc (vitamin D binding protein): ISO from CTD PMID:17852808 | disease progression, ISO PMID:9267951
- Fga (fibrinogen alpha chain): treatment, IDA PMID:24799907
- Mir221 (microRNA 221): treatment, ISO PMID:21400558
- Mapk8 (mitogen-activated protein kinase 8): ISO from CTD PMID:17185352
- Lrp1 (LDL receptor related protein 1): ISO PMID:26237273
- Fas (Fas cell surface death receptor): ISO PMID:10950056; ISO from CTD PMID:12828076; ISO PMID:25601293; 1 more | treatment, ISO PMID:25601293
- Atm (ATM serine/threonine kinase): treatment, IEP PMID:24565947; ISO PMID:21224054
- Scyl1 (SCY1 like pseudokinase 1): ISO from ClinVar PMID:29419818
- Mdh1 (malate dehydrogenase 1): ISO from CTD PMID:35172013
- Ldha (lactate dehydrogenase A): ISO from CTD PMID:35172013
- Il10 (interleukin 10): ISO PMID:30109600
- Abcc2 (ATP binding cassette subfamily C member 2): IEP PMID:16899240
- Gsn (gelsolin): ISO PMID:9142022
- H4c1 (H4 clustered histone 1): ISO from CTD PMID:35172013
- Col1a2 (collagen type I alpha 2 chain): IEP PMID:11786959
- Il1rn (interleukin 1 receptor antagonist): ISO from CTD PMID:20644519; ISO PMID:22844472
- Abo (ABO, alpha 1-3-N-acetylgalactosaminyltransferase and alpha 1-3-galactosyltransferase): treatment, ISO PMID:22321886
- Cd14 (CD14 molecule): IEP PMID:18070011
- Ugt1a1 (UDP glucuronosyltransferase family 1 member A1): treatment, ISO PMID:29574133
- Dld (dihydrolipoamide dehydrogenase): ISO from ClinVar PMID:11186938
- Ucp2 (uncoupling protein 2): IEP PMID:21272461
- Ltc4s (leukotriene C4 synthase): IEP PMID:18461660
- Nos3 (nitric oxide synthase 3): IEP PMID:17276928
- F5 (coagulation factor V): severity, ISO PMID:1740285
- Qdpr (quinoid dihydropteridine reductase): ISO from CTD PMID:35172013
- Psmd11 (proteasome 26S subunit, non-ATPase 11): ISO from CTD PMID:35172013
- Apoc2 (apolipoprotein C2): ISO from CTD PMID:35172013
- Alb (albumin): ISO from CTD PMID:16750869
- Ccl4 (C-C motif chemokine ligand 4): ISO PMID:12579535
- Fbp1 (fructose-bisphosphatase 1): ISO from CTD PMID:35172013
- Kit (KIT proto-oncogene receptor tyrosine kinase): ISO PMID:10385646
- Nbas (NBAS subunit of NRZ tethering complex): ISO PMID:26541327

Further genes annotated to more specific terms (17):
- Cd163 (CD163 molecule)
- Eif2ak3 (eukaryotic translation initiation factor 2 alpha kinase 3)
- Ern1 (endoplasmic reticulum to nucleus signaling 1)
- Foxp3 (forkhead box P3)
- Hmgb1 (high mobility group box 1)
- Il1rl1 (interleukin 1 receptor-like 1)
- Il21 (interleukin 21)
- Il27 (interleukin 27)
- Lars1 (leucyl-tRNA synthetase 1)
- Mir146a (microRNA 146a)
- Ppp1r15a (protein phosphatase 1, regulatory subunit 15A)
- Prkdc (protein kinase, DNA-activated, catalytic subunit)
- Rint1 (RAD50 interactor 1)
- Ripk3 (receptor-interacting serine-threonine kinase 3)
- Tlr3 (toll-like receptor 3)
- Trmu (tRNA mitochondrial 2-thiouridylase)
- Xbp1 (X-box binding protein 1)

Disease: Acute Liver Failure
A form of rapid-onset LIVER FAILURE, also known as fulminant hepatic failure, caused by severe liver injury or massive loss of HEPATOCYTES. It is characterized by sudden development of liver dysfunction and JAUNDICE. Acute liver failure may progress to exhibit cerebral dysfunction even HEPATIC COMA depending on the etiology that includes hepatic ISCHEMIA, drug toxicity, malignant infiltration, and viral hepatitis such as post-transfusion HEPATITIS B and HEPATITIS C.
Identifier: DOID:9004590
Synonyms: Acute Hepatic Failure; acute liver injury; Fulminant Hepatic Failure; Fulminant Liver Failure; Fulminating Hepatic Failure; Fulminating Liver Failure
Parent terms: is a Liver Failure
Child terms with annotated genes: infantile liver failure syndrome (4); transient infantile liver failure (3); Acute-On-Chronic Liver Failure (18); Massive Hepatic Necrosis (2)
